Organism: Drosophila melanogaster
Source: Alliance of Genome Resources disease annotations
Evidence codes: IEA electronic annotation

Associated genes (1):
- Rel (Relish): implicated via orthology, IEA based on NFKB1 (Hsa)

Disease: common variable immunodeficiency 12
A common variable immunodeficiency that is characterized by recurrent infections and associated with hypogammaglobulinemia and that has material basis in heterozygous mutation in the NFKB1 gene on chromosome 4q24.
Identifier: DOID:0081154
Synonyms: CVID12; NFKB1 deficiency; NFKB1-RELATED CONDITION; NFKB1-RELATED DISORDERS
Parent terms: is a autosomal dominant disease; is a common variable immunodeficiency
